X-linked adrenal hypoplasia congenita
Mus musculus, Alliance of Genome Resources disease annotations

An adrenal cortical hypofunction that is characterized by a reduction in adrenal gland function resulting from incomplete development of the adrenal cortex and has material basis in the nuclear receptor NR0B1 (DAX1) gene.

Identifier: DOID:0080156
Synonyms: adrenal hypoplasia congenita; AHC; AHCH; AHC WITH HHG; AHC with isolated gonadotropin deficiency; AHX
Parent terms: is a X-linked recessive disease; is a adrenal cortical hypofunction; is a Adrenal Insufficiency
Evidence codes: IEA electronic annotation; TAS traceable author statement

Associated genes (1):
- Nr0b1 (nuclear receptor subfamily 0, group B, member 1): implicated, TAS (Nr0b1<tm1.1Lja>) PMID:9843206; TAS (Nr0b1<tm1.1Lja>) PMID:11564714 | implicated via orthology, IEA based on NR0B1 (Hsa)
